# degrading

Organism: Homo sapiens
Source: Harmonizome dataset GeneRIF Biological Term Annotations
Set type: biological term
Association: gene-biological term associations from literature-supported statements describing functions of genes
Measurement: association by literature curation

Genes (99):
ADAMTS1, ADAMTS12, ADAMTS3, ADAMTS4, ADAMTS5, AGO2, AHR, AMOT, AMPD3, APP, AR, AREG, ARNT, BCAN, BMP2, BSG, CAPN1, CAPN2, CD55, CDKN1B, COPS5, CTSG, CTSL, CTSZ, CXCL1,
CYP24A1, CYP26B1, DDAH1, DERL2, DERL3, DNAAF10, DNASE1, DNASE2, DYRK2, ECE1, ESR1, FAP, GRIN1, HAS2, HES1, HEY1, HLA-G, HMGB1, HSPA4, HTT, IDE, IGFBP3, ITCH, KEAP1, MDM2,
MIR34A, MME, MMP1, MMP14, MMP19, MMP3, MMP9, MUC2, MUC3A, NFE2L2, PCSK9, PITRM1, PLAT, PRKCG, PSEN1, PSMB1, RNF144B, RPRD1A, SAMHD1, SEC13, SIAH2, SKIL, SNAI1, SOCS6, SPINK5,
STAT3, STUB1, TAB2, TAC1, TACR1, TGFB1, TICAM1, TMPRSS6, TNF, TNFSF11, TNFSF12, TP53, TP73, TRAF6, TREX1, TRIM22, TSN, TSNAX, TTR, UTRN, VCP, XIAP, YAP1, ZC3H12A
